# EGFR human kinase ARCHS4 coexpression

Organism: Homo sapiens
Source: Enrichr library ARCHS4 Kinases Coexp
Set type: genes whose expression correlates most with the named gene across public RNA-seq samples
Resource: http://amp.pharm.mssm.edu/archs4

Genes (299):
ABCC3 ABCD3 ABL1 ACAD9 ACADVL ACSS3 ACTN1 ACTN4 ADAM9 ADGRF4 ADGRG1 ADORA1 AEBP1 AHNAK2 AIF1L AKAP12 AKT1 AMOTL2 ANLN ANO1 ANXA8 ANXA8L1 APLP2 APP AQP4
ATP13A4 ATRN B4GALT5 BBOX1 BCAN BCAP29 BCHE BCL2L13 BMP1 C1QTNF1 C1R CA12 CADM4 CALR CANX CAPN1 CAPN2 CAST CAV2 CAVIN1 CBLN4 CCT6A CD151 CDC42BPB CDC42EP4
CDK2AP1 CENPB CERS1 CHPF CHST3 CIRBP CLCA2 CLIC4 CLIP2 CLU CNOT12 CNR1 COL16A1 COL17A1 COL7A1 COL9A3 COPS6 CORO2B CRIM1 CRYAB CSPG5 CTNNA1 CTNND1 CYFIP1 CYTH3
DAG1 DBI DCLK2 DDR1 DLG5 DMPK DPY19L1 DTNA DYNC1H1 EIF3B EIF4H ELOVL2 EPAS1 EPHA2 EPN2 ERF ERVV-2 EXT2 EXTL3 EYA4 F3 FAM168A FAM181B FAM20C FAT1
FERMT1 FIBIN FKBP10 FKBP9 FLNA FLNB FMNL2 FZD6 GALNT2 GANAB GFAP GIPC1 GJB3 GNG12 GPC1 GPR87 GRB10 GRIK3 HDLBP HEPN1 HRH1 HTRA1 IGFBP2 IGFL1 IL1RAP
INF2 IRAK1 IRF6 ISM2 ITGA2 ITGA3 ITGA6 ITGA7 ITGAV ITGB1 ITGB4 ITPR3 ITPRID2 KAT2A KCNF1 KIRREL1 KLHDC8A KRT14 KRT17 KRT23 KRT5 KRT7 KRT8P8 KTN1 LAD1
LAMA3 LAMA5 LAMB2 LAMB3 LAMC1 LAMP1 LANCL2 LGALS3BP LIMA1 LMNA LRIG1 LRP1 LRP4 LTBP3 MATN2 MEGF11 MEGF8 MET MGAT4B MIA3 MICALL2 MPRIP MRC2 MT3 MTSS2
MXRA7 MYO1B MYO1C MYO1E MYOF NACC2 NCAN NDST1 NES NFIC NFIX NIBAN2 NPNT NRCAM NT5E NUCB1 OBSL1 OLIG1 OLIG2 OSBPL3 OSMR PCDHGB7 PCDHGC3 PCOLCE2 PDIA4
PDPN PDZD2 PERP PKM PKP3 PLA2G5 PLEC PLOD2 PLOD3 PLXNA1 PLXNB2 PLXNB3 PMP2 PMP22 POFUT1 PSEN1 PSRC1 PTGFRN PTHLH PTN PTPRK PTPRZ1 PTTG1IP PVR RAC1
RAD23B RAMP1 RGMA RHOC RHOJ RIOX2 RTKN S100A16 SCARA3 SCARB2 SCRIB SCRN1 SDC1 SDC3 SDF4 SEC14L2 SEC61A1 SEC61G SELENON SEPTIN2 SEPTIN7 SEPTIN8 SERPINB5 SFN SH3BP4
SH3PXD2B SIN3B SLC12A4 SLC1A3 SLC25A18 SLC39A7 SLC4A2 SLC4A4 SNRNP70 SNX33 SOX8 SOX9 SPARCL1 SPOCD1 SPRED1 SRI SRPX STEAP3 SUMO2P19 SUN1 SVEP1 SYDE1 TACSTD2 TANC1 TEAD1
TINAGL1 TMED10 TMEM132A TMT1B TNC TNFRSF21 TNS4 TRIM29 TRIM47 TRIM9 TRIO TRIP6 TSC22D4 UBE2H UPF1 VEGFA VGLL1 VPS52 WSCD1 WWC1 YAP1 YES1 YKT6 ZHX3
